Factor: Six1 (sine oculis-related homeobox 1)
Species: Mus musculus
Database: ChIP-Atlas target genes
Method: ChIP-seq peaks within 1 kb of the transcription start site, averaged over public experiments; at most 1,000 genes are listed

Genes ranked by mean peak score (998):
Asmt, Oasl1, Selenow, Rhobtb3, Psmb6, Six2, Sdad1, Smad7, Atf6, Prkab1, Ppp4r3b, Cltc, Mars1, Tmem170b, Rdx, Bud13, Zfp780b, Pdgfra, Cast, Rps29, Abhd4, Trim35, Zfp949, Dnaaf3, Spns1,
Surf6, Chmp5, Bag1, Eef2, Gpx8, Slc29a2, Trpv2, Pi4kb, Slc30a10, Zmiz1, Pdgfrl, Cyth1, Tob1, Sema6d, Etv6, Cad, Zkscan17, Setd7, Pcnp, Xrcc1, Pinlyp, Rab11fip3, Rfx1, Sspn, Tsr3,
Gnptg, Nudt13, AW209491, Vps28, Lrig2, Tcim, Sema3c, Rab27b, Zfp11, Ogdhl, Rpl3, Ca13, Golga7b, Col2a1, Actn1, Wbp1, Wars2, Cldn9, Sik3, Pafah1b2, Gse1, Azin1, Artn, Cs, Htr3a,
Six4, Mgp, Def6, Pfn2, Polr3f, Dzank1, Zbtb26, Rabgap1, Abcc9, H4c14, Fbxw7, Eef1a1, Eml6, Clip1, Mtss2, Spg11, Pofut2, Galk2, Cops2, Spry1, Cdk11b, Gli3, Tctn2, Pin1, Nme1,
Fxyd1, Vmn2r4, Rpl22l1, Msto1, Rbsn, Myl12b, Zcchc3, 6820408C15Rik, Plekhm3, Vps8, Rap2b, Mycn, Calr, Alpk1, Rabl3, Gtf2e1, Cpz, Dnm2, Aaas, Dyrk1a, Cfap20, Rrp36, Ltbp4, Pard3b, Caprin1,
Snx17, Eif2b4, Jade1, Cpxm1, Smad6, Gpd2, Amotl2, Mkx, Zscan21, Gm4791, Tm7sf2, Tedc1, Cc2d1b, Ust, Zfp354c, Nnt, Lrrc56, Ibtk, Hras, Hipk3, Zbed4, Smarcd2, Ppp1r9b, Grk5, Amotl1,
Rassf10, Mex3a, Itpr1, Vta1, Nuak1, Cwc25, Septin9, Cfap54, Wfikkn2, Tha1, Pacs1, Trim33, Arhgap24, Gabarap, Fntb, Slc2a12, Calu, Gcat, Minpp1, Ldhb, Dnmt3a, Galnt5, Rab34, Zc3h12c, Foxj1,
Nrgn, Kctd9, Cdca2, Ccdc177, B4galt1, Yipf1, Riok3, Camp, Mapk8ip1, Fpgs, Hps5, Gtf2h1, Rel, Slc2a4, Gm266, Wdr36, Aurkaip1, Mri1, Emsy, Gan, Tgfb3, Ift22, Tnc, Ino80c, Ube2j2,
Nck2, Erbin, Taf13, Glt8d2, Elf3, Med23, Rlig1, Tyw1, Sbds, Lcmt2, Mapda, Lypd9, Kctd5, Rexo2, Atg4c, Ndufa5, Gas2, Fam227b, Dtwd1, Asb15, Mapre3, Kctd20, Gbp7, Dchs1, Sptbn1,
Rabep2, Trerf1, Tbc1d8, Sdhc, Nars2, Mpz, Ccdc13, Adck1, Pole2, Odf2, Igfbp5, Zfp433, Rai1, Gm32687, Thnsl1, Rcn1, Enkur, Dtwd2, Lypd6, Jmjd1c, Derl1, Hjurp, Gtf2f1, Eloc, A730008H23Rik,
Tmem209, Ssmem1, Lpar6, Sema4b, Qars1, Radil, Josd1, Dynlt2a2, Dynlt2a3, Btaf1, Atxn2l, Dync2i1, Rassf8, Vill, Slc16a10, Col13a1, Tubgcp6, Sugp2, Ndufs4, Hspa1l, Hspa1a, Armc6, Tlcd4, Sh3bp5, Spidr,
Mettl22, Col18a1, Tcf25, Rest, Arhgap17, Zpr1, Tra2b, Ptn, Slc16a4, Myof, Plekhg1, C2cd4a, Usp6nl, Sik1, Jph1, Wee1, Ank3, Wasf1, Cdc40, Rnf122, Dnttip2, Hint1, Smim5, Flywch1, Gm12258,
Vstm4, Fgfr2, B230307C23Rik, Rnf125, Rpl35a, Iqcg, Utp3, Tcte3, Spsb4, Bdp1, Adamtsl1, Trps1, Triobp, Trio, Masp1, Fam177a2, Fam177a, B4galt4, Znhit1, Plod3, Tfdp2, Synm, Dnaja3, Yipf6, Hydin,
Ctf1, Ckmt1, Aqr, Zfp759, Ddx20, Ift54, Pafah2, Vps18, Tex52, Tcf7l1, Pold3, Slx4ip, Slc12a2, Mkks, Ermard, Cops4, Ccdc88a, Mettl25, Megf10, Lef1, Igsf11, Fign, Ccdc59, Zfp788, Nid2,
Epha7, Arid4a, Cic, Trim26, Dusp4, Kmt2d, Dnajc9, Txnl4b, Ints1, Etv5, Dhx38, Antxr1, Ube2v2, Rbms1, Hspa9, Eaf2, Cnpy3, Poc1b, Ints10, Ift57, Cdk5, Txndc17, Hes6, Dusp18, 4933427D14Rik,
4921536K21Rik, 2310030G06Rik, Sec23ip, Timm17a, Nrp2, Spr, Tyw3, Ppp2r3a, Ermardl1, Cryz, Lmo1, Klf13, Ifitm2, Dctn4, Brd2, Atp6v0d1, Iws1, Osbpl1a, Nfe2, Lrrc17, Ap1ar, Ahctf1, Rps27a, Clhc1, Zfp469,
Fes, Bmi1, Ctdsp2, Pamr1, Fbn2, Abcb8, Mocs3, Hunk, Dpm1, Ing4, Phactr4, Dmap1, Nudt15, Slc17a5, Gfm1, Drc2, Tpbg, Slc16a7, Atp1a1, Mycbp2, Rce1, Large2, Bbs4, Ptpra, Mfap4,
Lrwd1, Alkbh4, Tnpo3, Fzd7, Lman1, Efs, Dcp1a, Ythdf3, Srebf1, Sdk2, Dad1, Sphk2, Sertad3, Rpl18, Ccdc57, Rsrc2, Mcph1, Mbd4, Kntc1, Ift122, Ccser2, Aknad1, Sema4c, Nek2, Got1,
Agpat4, Ermardl2, Prr15l, Clasp1, Cenpu, Tbc1d7, Slc35b4, Nfkbiz, Mettl2, Tef, Agk, Ehmt1, Pdlim7, Cspp1, Cops5, Popdc1, Mcm7, Ap4m1, Orai3, Cd2bp2, Azin2, Ncoa5, B9d2, Spryd7, Naaa,
Lnpep, Etv1, Nap1l1, Hspbp1, Gstm1, Capza1, Zfp563, Slc10a3, Nme7, Gm44504, Ddx47, Blzf1, Patl1, Ankrd11, Amdhd2, Slc6a9, Lancl2, Cdk20, Calcrl, Rasgrp3, Qsox2, Psat1, Fbxo48, Ccng2, Fra10ac1,
Cnp, Bche, 2310057M21Rik, Tmem184b, Rev3l, Ccdc85c, Edc3, Gm5148, Vash2, Cox18, Plekhb1, Pom121, Ankfy1, Pank2, Mrpl11, Cbx2, Tpcn1, Mkln1, Drc10, S100a13, S100a1, Btg1, Anpep, Atosa, Steap1,
Sdcbp, Garin5a, Emc10, Arhgef1, Smc1b, Pdk4, Pakap, Crebzf, Syt17, Mlst8, Gtf3c4, Fbxo11, Ddx31, Psma1, Sde2, Fis1, Entpd4b, Entpd4, Asxl2, Zfp609, Tmem41b, Pik3c2a, Eif2b2, Sgf29, Prcp,
Kif18a, Igfbp2, Exoc2, Ddias, Ehd4, Supv3l1, Mob3a, Izumo4, Foxo3, Cox8a, Mmaa, Sav1, Cdk18, Spata17, Gpatch2, Chchd5, Xrn1, Rbis, Pip4k2c, S100a11, Ablim3, 0610030E20Rik, Fut10, Cfap298, Zfp719,
Fig4, Ak9, Zfp319, Usb1, Pdk3, Map1a, Tmem270, Stk11ip, Hivep1, Fras1, Dlst, Rab6a, Otud5, Ntmt2, Cep112, Abi2, Ubap1, Tmx4, Lamp1, Zfp358, Wdr31, Ergic3, Csde1, 6430550D23Rik, Mok,
Dhx8, Zdhhc24, Slain2, Rara, Bloc1s6, Actn3, Vsig10, Ssbp2, Psmd1, Chd8, Ube2b, Traf7, Tbck, Msantd4, Itgb3bp, Efcab7, Dync2h1, Dcun1d5, Aimp1, Spata31e2, Zfp532, Anks3, Dnaaf8, Mad2l2, Glt28d2,
Dlc1, Stra6, Lyrm4, Fars2, Tatdn3, Nsl1, Npm2, Map9, Igsf9, Dhrs3, Ccdc43, Aqp11, Rnf139, Plpp3, Nectin3, Mpc1, Suds3, M6pr, Cep162, Usp38, Plxnb1, Map3k3, Accs, Ppp2r1a, Acbd5,
Zfp930, Tmem254, Pfkfb1, Fam90a1b, Apoo, Apex2, Zfp1008, Zfp61, Map3k14, Smg7, Sfr1, Parp1, Zscan26, Nphp4, Kcnab2, Ints4, Cmc2, Cenpn, Alad, Trim41, Sgcd, Ifitm3, Gpt2, Cnksr3, Zfp51,
Hdhd5, Gmppa, Zscan20, Thsd4, Neurl1a, Pih1d2, Nkapd1, Me2, Lmbrd1, Dync1i2, Dnajc16, Dmwd, Bicd2, Ociad1, Mrpl16, Tex14, Snrpb2, Rad51c, Nfyc, Dph6, Bbs2, Atf7ip, St3gal1, Kpna4, Cdk19,
Ube2k, Tmem218, Ssx2ip, Smim14, Irf6, Dynll1, Tmem191, Opn3, Bckdhb, Tyw5, Shroom1, Mettl24, Maip1, Isl1, Hyls1, Coq9, Ciapin1, Vrk2, Rigi, Ccdc8, Zfp687, Cradd, Asic3, Ugp2, Gar1,
Fanci, Smim20, Mks1, Ap3m1, Adk, Zfp493, Tbl1x, Rps3a1, Prpf40b, Prpf40a, Mpzl3, Eps15, Arl6ip6, AW549877, Riox2, Mynn, Mmp14, Fbxo8, Cep44, Atp6v1e1, Arrdc4, Spata1, Gng5, Faap24, Dhdds,
Slc7a1, Slc7a8, Rab5a, Map3k8, Ldha, Elk3, Cenpc1, Zwilch, Xylt1, Rpl4, Psen2, Lars2, Elp1, Ccdc15, Abitram, Rdm1, Ptov1, Dpf3, Col24a1, Cat, Trpm3, Sp4, Selenof, Klhdc10, Klf9,
Hs2st1, Txndc16, Tom1l2, Sulf1, Slc25a28, Sh3glb1, Nde1, Gpr137c, Eif4e3, Drc3, Zfp661, Terf1, Raver1, Mrps5, Mindy4, Cavin1, Atg16l1, Ankrd42, Pou4f3, Zfp641, Svip, Ipo13, Gtf3c3, Gale, Erbb3,
Cldn3, Axin2, Angpt1, Slc25a25, Clxn, Cplane2, Nop16, Nars1, Higd2a, Wdr44, Lrtm1, Jam3, H2az1, Alg6, Napepld, Fez1, Cilp, Ccni, 2010109A12Rik, Zfp3, Syne4, Ndufaf5, Ifi44l, Fundc2, Esf1,
Ercc5, Tmcc2, Ppp1r11, Phip, Myorg, Mxi1, Aff4, Nckap1, Mns1, Sp2, Rad54l2, Plxdc2, Mterf2, Ajuba, Zfp397, Sel1l, Rbm39, Nfyb, Dact1, Cep20, Ahdc1, 4921504E06Rik, Zfp97, Zfp607b, Rplp0,
Map3k10, Frmd8, Eif4e, Ddx59, Acaa2, Npc1, Hnrnpa3, Ghr, Fancc, Bmp5, Trpc4ap, Cdk7, Ccdc50, Fam161a, Zfp35, St8sia4, Mgat1, Espnl, Hexa, Cyren, Zfp560, Tmem37, Rfc5, Magi1, Eif4a1,
Tagap1, Sqstm1, Pdxdc1, Mrps18a, Mpv17l, Ccdc82, Arl6ip1, AW146154, Denr, Vipas39, Skp1, Rnps1, Leng1, Fbxo2, Csrp2, Bbs1, Arhgef2, Ahsa1, Tnfaip3, Sft2d2, Ptcd2, Pmepa1, Pak1ip1, Mrps27, Lrrc20,
Lemd1, Cdk15, Zfp37, Zfp128, Yrdc, Wtap, Ttpal, Pcnx3, Nup205, Map3k11, Lin54, Herpud2, Atp9a, 1110065P20Rik, Mknk1, Fez2, Cntln, Arrb2, Arl14ep, Lsm6, Gsn, Cdk6, Tmem9, Tirap, Tecpr2,
Stk36, Rnf25, Pdss2, Gabpb1, Efhc1, Ebna1bp2, E4f1, Dcaf11, Dapk3, D2hgdh, Clcn2, Cinp, Cfap57, Scaf8, Runx1t1, Atp6ap1, Srrm1, Srp54c, Srp54b, Scrn1, Pip4p2, Kif23, Iqsec3, Gdpd5, Zfp750,
Yif1b, Rsph3a, Nkain1, Ggnbp1, Flrt3, Cap1, Baz1b, Bak1, Avl9, Vamp4, Ticam1, Stam, Robo2, Pknox1, Mrs2, Mrpl39, Fndc3c1, Chordc1, Atp6v1f, Tmem101, Sema6a, Pms2, Plxna2, Pip5k1c, Mrpl45,
Malsu1, Gins3, Aimp2, Zfp174, Ube2i, Stxbp3, Shroom3, Rnf187, Rapgef5, Parp8, Cimap1d, Mylk3, Mmadhc, Haus6, Cycs, Cdk2, Ccdc91, Cstpp1, Zfp60, Zfp217, Vwa3b, Ube2o, Shc1
